Organism: Mus musculus
Source: miEAA, GO Annotations indirect mature

microRNAs (4):
mmu-miR-146a-5p, mmu-miR-301b-3p, mmu-miR-324-3p, mmu-miR-9-5p

microRNA set: peptidyl-cysteine S-nitrosylation (GO:0018119)
